Organism: Saccharomyces cerevisiae
Source: YeastEnrichr library GO Biological Process 2018
Set type: genes annotated to a Gene Ontology biological process

Genes (11):
TIP41, ESS1, GLC8, YPI1, GIP3, IGO2, CLB2, IGO1, GLC7, GIP1, GIP4

Gene set: regulation of protein dephosphorylation (GO:0035304)
